Grus americana: curated Gene Ontology annotations
Source: UniProt-GOA
Evidence codes: ISS sequence or structural similarity

Golgi apparatus (cellular component, GO:0005794)
- A0A097IR42 (G-protein coupled receptors family 1 profile domain-containing protein): colocalizes with, ISS (part of retinal cone cell)

cell body (cellular component, GO:0044297)
- A0A097IR42: located in, ISS (part of retinal cell)

photoreceptor inner segment membrane (cellular component, GO:0060342)
- A0A097IR42: located in, ISS (part of retinal cone cell)

photoreceptor outer segment (cellular component, GO:0001750)
- A0A097IR26 (Rhodopsin): located in, ISS (part of retina)
- A0A097IR42: located in, ISS (part of retinal cone cell)

vesicle (cellular component, GO:0031982)
- A0A097IR42: located in, ISS (part of retinal cone cell)

absorption of UV light (biological process, GO:0016039)
- A0A097IR42: involved in, ISS

absorption of visible light (biological process, GO:0016038)
- A0A097IR24 (Rhodopsin): involved in, ISS
- A0A097IR21 (G-protein coupled receptors family 1 profile domain-containing protein): involved in, ISS
- A0A097IR42: involved in, ISS

light absorption (biological process, GO:0016037)
- A0A097IR26: involved in, ISS
- A0A097IR24: involved in, ISS
- A0A097IR42: involved in, ISS

protein homotrimerization (biological process, GO:0070207)
- A0A097IR26: involved in, ISS
- A0A097IR42: involved in, ISS

chloride ion binding (molecular function, GO:0031404)
- A0A097IR42: enables, ISS

protein homodimerization activity (molecular function, GO:0042803)
- A0A097IR26: enables, ISS
- A0A097IR42: enables, ISS
